Organism: Caenorhabditis elegans
Source: WormBase anatomy annotations

Genes expressed here (7):
- pes-1 (Forkhead box protein pes-1): WBPaper00001926
- hlh-2 (Helix-loop-helix protein hlh-2): WBPaper00002826
- nhr-2 (Nuclear hormone receptor family member nhr-2): uncertain, WBPaper00002779
- elt-6 (Transcription factor elt-6): WBPaper00040986; WBPaper00004833
- egl-18 (Putative transcription factor egl-18): WBPaper00004833
- hcp-3 (Histone H3-like centromeric protein hcp-3): uncertain, WBPaper00005281
- ten-1 (EGF-like domain-containing protein;Teneurin-1;Tox-GHH domain-containing protein): WBPaper00025239

Genes expressed here: WBPaper00040986 (28):
T22C8.3, egl-27, F21D5.9, hmg-1.2, ceh-21, dpl-1, unc-130, lin-26, dhhc-10, F16B12.6, ceh-36, sma-9, ceh-41, lsy-27, saeg-2, fkh-4, R144.3, myrf-2, pha-4, swsn-7, ceh-43, cdc-5L, attf-4, pbrm-1, sup-37,
nhr-23, cnd-1, cep-1

Structure: ABplpaapa
embryonic cell
Identifier: WBbt:0006115
Parent terms: is a embryonic cell
